Transcription factor: ARID5A (AT-rich interaction domain 5A)
Species: Homo sapiens
Database: ChEA3 tissue library, retina
Content: genes co-expressed with the factor in samples of this tissue

Co-expressed genes (300):
ATP6V0C, WBP2, SMIM29, ZER1, ABHD8, INAFM1, C1orf122, LHPP, MARCHF2, PHYHIP, PPP1R7, GRINA, PFKP, BORCS6, EPDR1, B4GAT1, IFI27L2, PINK1, RABAC1, DBP, PCSK1N, NR1D1, SLC25A4, ATP13A2, CHCHD10,
SPRYD3, COX5B, PANX2, DEDD2, VPS37C, DDRGK1, ATG13, IDH3G, STUB1, WDTC1, AIP, LIN7B, CDIP1, VDAC1, SCAND1, FBXL15, SNCB, UBE2M, MIR1199, MOB2, TECR, SPAG7, WNK2, CC2D1A, AP2A2,
RHBDL1, PNMA6A, SLC45A1, TCEA2, TFPT, ATP6V0B, NCDN, HCST, LYNX1, BHLHE41, ATP6V1E1, SPACA9, ZNF358, OCEL1, SOX15, EVI5L, ZNF467, RCAN2, ATP5F1D, COPS7A, AP1B1, ADRB1, RAB4B, GLS2, ANKRD34A,
BAD, PMVK, IFI6, KLC2, ZNF787, TLE5, NUDC, PCP4, CLTB, COX7A1, BCAN, ABHD6, RAB3A, INPP5A, MT3, CLCNKA, DTNBP1, RDH8, NDUFAF3, GOT1, UQCR11, NDUFS8, MLST8, RASGRF1, TMEM175,
MARCHF9, SLC41A1, ALKBH7, AURKAIP1, NRTN, NAA38, TRAC, TOM1L2, MTATP6P1, BSCL2, SLC25A22, COX17, TCEAL3, CALY, MIF, RTL8C, HR, C1QL1, ZBTB4, RPS19BP1, ZNF574, PEX39, TBC1D17, MRPL34, ZNF385A,
RAB11B, STK35, MAP4K1, NAPA, TPRG1L, DRD4, RTBDN, MORN5, RIPOR1, NIPAL3, GNAZ, YPEL3, B3GAT3, ANKRD33, RHBDD2, LRRC47, TUBA4A, GPI, ATG9A, SYNGR3, ICMT, KLF16, SLC38A3, FBXW4, UQCRQ,
PKIG, MAP1LC3A, PITPNM2, YBX3, INPP5J, BCKDHA, PRKAR1B, CCDC9, CYGB, LRRC73, AMACR, OSBP2, COPS9, HAGH, POLR2I, AK1, RANGRF, SEZ6L2, GNG13, BCL6, SAXO5, ASPDH, PACSIN2, PEBP4, NDUFS7,
PAQR4, PIERCE1, MRPL41, PLEKHB1, RP11-195F19.5, TRNP1, DUSP3, SURF2, PVALB, TBC1D10A, ACHE, ARL2, KDF1, EML3, RHCG, DYNC1I1, CHMP2A, CEP170B, WFS1, MXRA7, COX4I1, ZFYVE28, ROGDI, BRD3OS, RNF6,
SLC13A2, GORASP2, MYPOP, SNRPN, TCEAL6, COX14, FEV, HSPB6, PELI3, HTRA1, TNFSF13, STARD10, CD99L2, MRPL53, SPEF1, NUDT16L1, CX3CL1, HCN2, PER1, UBAP1, SUSD6, SEPTIN1, ZNF653, APOL2, ATP6V1F,
HK1, SLC46A3, SYCE3, RNF208, CPNE6, BID, TOLLIP, GP1BB, DPP3, MRTFA, RNF187, CLSTN1, NOL3, NDUFB10, IQSEC3, VEGFB, PPP1R3F, C19orf81, CIPC, GPR158, STX1B, RP5-1121H13.1, NEFH, TESK1, PPM1H,
SGTA, DMTN, HCN1, ECE2, TECPR2, TUSC2, TMEM11, UBE2QL1, YJU2, SNPH, ATXN1, GPR108, ARL8B, CBX4, VSNL1, MCF2, PRRT1, NEBL, CFC1, ADIPOR1, ATP5IF1, ATP5ME, C6orf136, MEF2D, TMCC2,
IDH3A, FAIM2, CLEC2L, FBXL14, CSDC2, LGI3, EDF1, PEX16, LRRC8A, STXBP1, CEND1, IQSEC1, CCDC92, LRRC14B, PIN1, DYNLRB1, DCXR, GOT2, CDIPTOSP, VAT1L, NR1H2, CDK2AP2, IDI2, DEFB119, ATN1
